metaphyseal dysplasia-maxillary hypoplasia-brachydactyly syndrome
Rattus norvegicus, Rat Genome Database disease ontology annotations

An osteochondrodysplasia characterized by metaphyseal flaring of long bones, enlargement of the medial halves of the clavicles, maxillary hypoplasia, variable brachydactyly, and dystrophic teeth that has material basis in heterozygous duplication of the RUNX2 gene on chromosome 6p21.1.

Identifier: DOID:0111513
Synonyms: MDMHB; METAPHYSEAL DYSPLASIA AND MAXILLARY HYPOPLASIA WITH OR WITHOUT BRACHYDACTYLY; metaphyseal dysplasia, maxillary hypoplasia, brachydactyly; metaphyseal dysplasia with maxillary hypoplasia and brachydactyly; metaphyseal dysplasia with maxillary hypoplasia with or without brachydactyly
Parent terms: is a brachydactyly; is a autosomal dominant disease; is a osteochondrodysplasia; is a Facies
Evidence codes: ISO sequence orthology

Genes annotated directly (1):
- Runx2 (RUNX family transcription factor 2): ISO from CTD; ISO from OMIM; ISO from ClinVar PMID:10521292
